# synaptic signaling by nitric oxide (GO:0099163)

Organism: Mus musculus
Source: miEAA, GO Annotations indirect mature

microRNAs (2):
mmu-miR-9-5p, mmu-miR-324-3p
